sensory perception of light stimulus
Rattus norvegicus, Gene Ontology annotations

The series of events required for an organism to receive a sensory light stimulus, convert it to a molecular signal, and recognize and characterize the signal. This is a neurological process.

Identifier: GO:0050953
Parent terms: is a sensory perception
Child terms with annotated genes: visual perception (133); detection of light stimulus involved in sensory perception (26)
Aspect: biological process
Evidence codes: IBA biological aspect of ancestor; IEA electronic annotation; ISO sequence orthology

Genes annotated directly (9):
- Cdh23 (cadherin-related 23): acts upstream of or within, ISO | involved in, ISO
- Clrn1 (clarin 1): involved in, ISO
- Myo7a (myosin VIIA): acts upstream of or within, ISO | involved in, ISO
- Pde6c (phosphodiesterase 6C): acts upstream of or within, ISO
- Pde6d (phosphodiesterase 6D): involved in, IEA
- Rho (rhodopsin): acts upstream of or within, ISO
- Ush1g (USH1 protein network component sans): involved in, IEA; IBA; ISO
- Ush2a (usherin): involved in, ISO
- Whrn (whirlin): involved in, ISO

Genes annotated directly: involved in, IEA; ISO (4):
Adgrv1, Grm6, Pcdh15, Ush1c

Further genes annotated to more specific terms (127):
- Cngb1 (cyclic nucleotide gated channel subunit beta 1)
- Bbs1 (Bardet-Biedl syndrome 1)
- Slc24a1 (solute carrier family 24 member 1)
- Guca1b (guanylate cyclase activator 1B)
- Rbp4 (retinol binding protein 4)
- Sox14 (SRY-box transcription factor 14)
- Vsx1 (visual system homeobox 1)
- Atp8a2 (ATPase phospholipid transporting 8A2)
- Pde6b (phosphodiesterase 6B)
- Cln8 (CLN8, transmembrane ER and ERGIC protein)
- Pde6a (phosphodiesterase 6A)
- Gabrr2 (gamma-aminobutyric acid type A receptor subunit rho 2)
- Opn1sw (opsin 1, short wave sensitive)
- Atf6 (activating transcription factor 6)
- Crygf (crystallin, gamma F)
- Best1 (bestrophin 1)
- Pde6g (phosphodiesterase 6G)
- Gnat2 (G protein subunit alpha transducin 2)
- Hsf4 (heat shock transcription factor 4)
- Col11a1 (collagen type XI alpha 1 chain)
- Cryba1 (crystallin, beta A1)
- Crybb1 (crystallin, beta B1)
- Lrit3 (leucine-rich repeat, Ig-like and transmembrane domains 3)
- Pax6 (paired box 6)
- Gjd2 (gap junction protein, delta 2)
- Chrnb2 (cholinergic receptor nicotinic beta 2 subunit)
- Lrit1 (leucine-rich repeat, Ig-like and transmembrane domains 1)
- Sema5b (semaphorin 5B)
- Rgr (retinal G protein coupled receptor)
- Nxnl2 (nucleoredoxin-like 2)
- Olfm2 (olfactomedin 2)
- Ndufs4 (NADH:ubiquinone oxidoreductase subunit S4)
- Rdh12 (retinol dehydrogenase 12)
- Abca4 (ATP binding cassette subfamily A member 4)
- Rgs9bp (regulator of G protein signaling 9 binding protein)
- Rrh (retinal pigment epithelium derived rhodopsin homolog)
- Bbs10 (Bardet-Biedl syndrome 10)
- Rdh8 (retinol dehydrogenase 8)
- Cnga1 (cyclic nucleotide gated channel subunit alpha 1)
- Rpgr (retinitis pigmentosa GTPase regulator)
- Wfs1 (wolframin ER transmembrane glycoprotein)
- Dram2 (DNA damage regulated autophagy modulator 2)
- Cabp2 (calcium binding protein 2)
- Ppt1 (palmitoyl-protein thioesterase 1)
- Cabp1 (calcium binding protein 1)
- Cryge (crystallin, gamma E)
- Cacna2d4 (calcium voltage-gated channel auxiliary subunit alpha2delta 4)
- Slitrk6 (SLIT and NTRK-like family, member 6)
- Slc4a7 (solute carrier family 4 member 7)
- Gnat1 (G protein subunit alpha transducin 1)
- Crygn (crystallin, gamma N)
- Rpe65 (retinoid isomerohydrolase RPE65)
- Rcvrn (recoverin)
- Crygs (crystallin, gamma S)
- Guca1a (guanylate cyclase activator 1A)
- Cln5 (CLN5 lysosomal BMP synthase)
- Cfh (complement factor H)
- Cryba4 (crystallin, beta A4)
- Slc4a10 (solute carrier family 4 member 10)
- Gpatch11 (G patch domain containing 11)
- Sema5a (semaphorin 5A)
- Crybb3 (crystallin, beta B3)
- Gucy2e (guanylate cyclase 2E)
- Prcd (photoreceptor disc component)
- Rdh11 (retinol dehydrogenase 11)
- Cryga (crystallin, gamma A)
- Reep6 (receptor accessory protein 6)
- Cryba2 (crystallin, beta A2)
- Gja10 (gap junction protein, alpha 10)
- Zic2 (Zic family zinc finger 2)
- Opn1mw (opsin 1, medium wave sensitive)
- Gnat3 (G protein subunit alpha transducin 3)
- Rd3 (RD3 regulator of GUCY2D)
- Lamc3 (laminin subunit gamma 3)
- Cacna1f (calcium voltage-gated channel subunit alpha1 F)
- Col1a1 (collagen type I alpha 1 chain)
- Bbs2 (Bardet-Biedl syndrome 2)
- Mip (major intrinsic protein of lens fiber)
- Lamb2 (laminin subunit beta 2)
- Epas1 (endothelial PAS domain protein 1)
- Impg2 (interphotoreceptor matrix proteoglycan 2)
- Impg1 (interphotoreceptor matrix proteoglycan 1)
- Mfrp (membrane frizzled-related protein)
- Cacnb2 (calcium voltage-gated channel auxiliary subunit beta 2)
- Col2a1 (collagen type II alpha 1 chain)
- Nr2e1 (nuclear receptor subfamily 2, group E, member 1)
- Kcnk9 (potassium two pore domain channel subfamily K member 9)
- Opa3 (outer mitochondrial membrane lipid metabolism regulator OPA3)
- Gucy2f (guanylate cyclase 2F)
- Pde6h (phosphodiesterase 6H)
- Slc38a8 (solute carrier family 38, member 8)
- Rom1 (retinal outer segment membrane protein 1)
- Trpm1 (transient receptor potential cation channel, subfamily M, member 1)
- Cngb3 (cyclic nucleotide gated channel subunit beta 3)
- Crybb2 (crystallin, beta B2)
- Nob1 (NIN1 (RPN12) binding protein 1 homolog)
- Prph2 (peripherin 2)
- Gpr179 (G protein-coupled receptor 179)
- Glra1 (glycine receptor, alpha 1)
- Cabp4 (calcium binding protein 4)
- Pdcl (phosducin like)
- Glrb (glycine receptor, beta)
- Crybg3 (crystallin beta-gamma domain containing 3)
- Ccdc66 (coiled-coil domain containing 66)
- Lypd6 (Ly6/Plaur domain containing 6)
- Cep250 (centrosomal protein 250)
- Tulp1 (TUB like protein 1)
- Nyx (nyctalopin)
- Elfn1 (extracellular leucine-rich repeat and fibronectin type III domain containing 1)
- Cacnb4 (calcium voltage-gated channel auxiliary subunit beta 4)
- Rdh10 (retinol dehydrogenase 10)
- Opn4 (opsin 4)
- Crygb (crystallin, gamma B)
- Kcnj10 (potassium inwardly-rectifying channel, subfamily J, member 10)
- Grk1 (G protein-coupled receptor kinase 1)
- Rs1 (retinoschisin 1)
- Th (tyrosine hydroxylase)
- Cnga3 (cyclic nucleotide gated channel subunit alpha 3)
- Crygc (crystallin, gamma C)
- Rpgrip1 (RPGR interacting protein 1)
- Gja3 (gap junction protein, alpha 3)
- Myo5a (myosin VA)
- Cryaa (crystallin, alpha A)
- Crb1 (crumbs cell polarity complex component 1)
- Gjc1 (gap junction protein, gamma 1)
- Opa1 (OPA1, mitochondrial dynamin like GTPase)
- Crygd (crystallin, gamma D)
